microRNA set: calcium-independent cell-matrix adhesion
Species: Homo sapiens
Database: miEAA, miRPathDB GO Biological process mature

microRNAs (2):
hsa-miR-200b-3p, hsa-miR-200c-3p
